Organism: Homo sapiens
Source: CellMarker 2.0
Tissue: Lung
Condition: Non-Small Cell Lung Cancer

Marker genes (5):
- CD247 (CD247 molecule): experiment (PMID 32405060)
- CD96 (CD96 molecule): experiment (PMID 32405060)
- IL7R (interleukin 7 receptor): experiment (PMID 32405060)
- THEMIS (thymocyte selection associated): experiment (PMID 32405060)
- TRAC (T cell receptor alpha constant): experiment (PMID 32405060)

Cell type: T cell, Lung, Non-Small Cell Lung Cancer
Cell Ontology: CL:0000084
Papers: A single-cell and single-nucleus RNA-Seq toolbox for fresh and frozen human tumors. Nature medicine 2020 (PMID 32405060)
